perichromatin fibrils
Homo sapiens, Harmonizome dataset COMPARTMENTS Text-mining Protein Localization Evidence Scores

Structures of variable diameter visible in the nucleoplasm by electron microscopy, mainly observed near the border of condensed chromatin. The fibrils are enriched in RNA, and are believed to be sites of pre-mRNA splicing and polyadenylylation representing the in situ form of nascent transcripts. (Gene Ontology, GO_0005726)

Set type: cellular component
Association: protein-cellular component associations from automated text-mining of biomedical literature
Measurement: association by text-mining

Genes (28):
- SRSF2 (serine and arginine rich splicing factor 2)
- TAF9 (TATA-box binding protein associated factor 9)
- CLOCK (clock circadian regulator)
- COIL (coilin)
- PSMD13 (proteasome 26S subunit, non-ATPase 13)
- CBS (cystathionine beta-synthase)
- RBM5 (RNA binding motif protein 5)
- HNRNPDL (heterogeneous nuclear ribonucleoprotein D like)
- HNRNPC (heterogeneous nuclear ribonucleoprotein C)
- KRIT1 (KRIT1 ankyrin repeat containing)
- CPSF6 (cleavage and polyadenylation specific factor 6)
- RNASE1 (ribonuclease A family member 1, pancreatic)
- DROSHA (drosha ribonuclease III)
- SAFB (scaffold attachment factor B)
- HNRNPM (heterogeneous nuclear ribonucleoprotein M)
- EIF4A3 (eukaryotic translation initiation factor 4A3)
- MAGOHB (mago homolog B, exon junction complex subunit)
- MAGOH (mago homolog, exon junction complex subunit)
- TIMM50 (translocase of inner mitochondrial membrane 50)
- RBM10 (RNA binding motif protein 10)
- CPSF1 (cleavage and polyadenylation specific factor 1)
- HMGB3 (high mobility group box 3)
- PABPN1 (poly(A) binding protein nuclear 1)
- CBX5 (chromobox 5)
- SNRPA (small nuclear ribonucleoprotein polypeptide A)
- SRSF1 (serine and arginine rich splicing factor 1)
- TNFRSF1A (TNF receptor superfamily member 1A)
- FBLL1 (fibrillarin like rRNA 2'-O-methyltransferase 1)
